microRNA set: regulation of lens fiber cell differentiation (GO:1902746)
Species: Rattus norvegicus
Database: miEAA, GO Annotations indirect mature

microRNAs (2):
rno-miR-222-3p rno-miR-221-3p
